Curated Gene Ontology annotations of one organism
Evidence codes: ISS sequence or structural similarity

mitochondrial inner membrane (cellular component, GO:0005743)
- MT-CYB (Cytochrome b): located in, ISS

Organism: Talpa altaica
